GO term: positive regulation of peptidyl-lysine acetylation
Species: Mus musculus
Database: Gene Ontology annotations
Description: Any process that activates or increases the frequency, rate or extent of peptidyl-lysine acetylation.
Identifier: GO:2000758
Parent terms: is a positive regulation of protein acetylation; is a regulation of peptidyl-lysine acetylation
Regulates: positively regulates peptidyl-lysine acetylation
Aspect: biological process
Evidence codes: IMP mutant phenotype

Genes annotated directly (4):
- Dip2a (disco interacting protein 2 homolog A): involved in, IMP PMID:31600191
- Dip2b (disco interacting protein 2 homolog B): involved in, IMP PMID:32153366
- Nfe2 (nuclear factor, erythroid derived 2): acts upstream of or within, IMP PMID:21558372
- Pml (promyelocytic leukemia): involved in, IMP (has input Trp53) PMID:10910364
